Organism: Homo sapiens
Source: Harmonizome dataset CTD Gene-Chemical Interactions
Set type: chemical
Association: gene-chemical associations by manual literature curation
Measurement: association by literature curation

Genes (13):
- AHR (aryl hydrocarbon receptor)
- AR (androgen receptor)
- CXCL8 (C-X-C motif chemokine ligand 8)
- CYP1A1 (cytochrome P450 family 1 subfamily A member 1)
- CYP1B1 (cytochrome P450 family 1 subfamily B member 1)
- EGR1 (early growth response 1)
- ESR1 (estrogen receptor 1)
- GJB1 (gap junction protein beta 1)
- ICAM1 (intercellular adhesion molecule 1)
- NOS3 (nitric oxide synthase 3)
- PARP1 (poly(ADP-ribose) polymerase 1)
- TNF (tumor necrosis factor)
- TP53 (tumor protein p53)

Set: fluoranthene
An ortho- and peri-fused polycyclic arene consisting of a naphthalene and benzene unit connected by a five-membered ring. (Chemical Entities of Biological Interest Ontology, CHEBI_33083)
Link: http://ctdbase.org/detail.go?type=chem&acc=C007738
